Organism: Sus scrofa
Source: Gene Ontology annotations
Aspect: biological process
Evidence codes: IEA electronic annotation

Genes annotated directly (3):
- ANK2 (ankyrin 2): involved in, IEA
- PLN (phospholamban): involved in, IEA
- SRI (sorcin): involved in, IEA

Further genes annotated to more specific terms (14):
ADRB2, AKAP9, CACNA1C, CAV3, CTNNA3, DSC2, DSP, GJA5, HCN4, JUP, PKP2, RANGRF, RYR2, TRPM4

GO term: regulation of cardiac muscle cell contraction
Any process that modulates the frequency, rate or extent of cardiac muscle cell contraction.
Identifier: GO:0086004
Parent terms: is a regulation of cardiac muscle contraction; is a regulation of actin filament-based movement
Regulates: regulates cardiac muscle cell contraction
Child terms with annotated genes: regulation of cardiac muscle cell action potential involved in regulation of contraction (4); regulation of atrial cardiac muscle cell action potential (3); regulation of ventricular cardiac muscle cell action potential (8); positive regulation of cardiac muscle cell contraction (1)
